microRNA set: ZNF600
Species: Homo sapiens
Database: miEAA, miRTarBase mature

microRNAs (2):
hsa-miR-320a-3p, hsa-miR-320b
